# glutathione transport

Organism: Homo sapiens
Source: Gene Ontology annotations
Aspect: biological process
Evidence codes: IDA direct assay; IEA electronic annotation; ISS sequence or structural similarity

The directed movement of glutathione, the tripeptide glutamylcysteinylglycine, into, out of or within a cell, or between cells, by means of some agent such as a transporter or pore.

Genes annotated directly (2):
- NHERF1 (NHERF family PDZ scaffold protein 1): involved in, ISS; IEA
- MGST1 (microsomal glutathione S-transferase 1): involved in, IDA (occurs in mitochondrion) PMID:20727966

Further genes annotated to more specific terms (7):
SLC13A3, GJA1, ABCC4, ABCC1, ABCC5, SLC25A40, SLC25A39

Identifier: GO:0034635
Parent terms: is a tripeptide transport; is a modified amino acid transport; is a sulfur compound transport
Child terms with annotated genes: glutathione transmembrane transport (7)
